Kinase: STK38L (serine/threonine kinase 38 like)
Species: Homo sapiens
Database: KEA3, PhosD.All library
Content: substrates predicted by PhosD

Predicted substrates (90):
ABI1, ABL1, ABL2, AKT1, AKT3, ALK, ASAP1, ASAP2, CAMK2D, CBL, CD2AP, CHUK, CSK, CSNK2A1, CTTN, EGFR, EIF3B, EIF4B, ELAVL1, ERBB2, ERBB4, FER, FGR, FYN, GRB2,
GRK2, GSK3A, HCLS1, IGF1R, IKBKB, INPP5D, INSR, IRAK1, ITCH, KIT, LATS1, LATS2, LCK, LYN, MAP2K1, MAPK1, MAPK3, MET, MLX, MLXIP, MLXIPL, MNT, MTOR, MXD1, MXD4,
MYLK, NCF4, PABPC1, PAK1, PAK2, PALS1, PDPK1, PIK3CA, PIK3CB, PLCB1, PLK1, PRKAA1, PRKCB, PRKCD, PRKCQ, PRKCZ, PRKDC, PTK2, PTK2B, PTPN6, RAF1, RASGRP3, RPS6KA1, RPS6KB1, SH3KBP1,
SH3PXD2A, SHANK2, SHC1, SMURF1, SRC, STAT1, STAT3, STK11, STK24, SYK, TJP1, TJP2, TNK2, TP53BP2, YES1
